Organism: Mus musculus
Source: Rat Genome Database disease ontology annotations
Evidence codes: IAGP association of genotype and phenotype; ISO sequence orthology

Genes annotated directly (1):
- Lipa: IAGP from MouseDO; ISO from ClinVar PMID:1056246

Further genes annotated to more specific terms (1):
- Tspo (translocator protein)

Disease: lysosomal acid lipase deficiency
A lipid storage disease characterized by dyslipidemia and accumulation of cholesteryl esters and triglycerides within various organs that has material basis in homozygous or compound heterozygous mutation in the LIPA gene on chromosome 10q23.31.
Identifier: DOID:0080217
Synonyms: acid cholesteryl ester hydrolase deficiency, type 2; acid lipase disease; CESD; cholesterol ester hydrolase deficiency; LAL-D; LAL deficiency
Parent terms: is a autosomal recessive disease; is a lipid storage disease
Child terms with annotated genes: Wolman disease (1); cholesterol ester storage disease (2)
